EVX1 (even-skipped homeobox 1)
Homo sapiens, ChEA3 tissue library, brain

Content: genes co-expressed with the factor in samples of this tissue

Co-expressed genes (300):
PTH2, RP3-412A9.15, LHX9, RPS17P14, C1QL4, ROBO3, RP5-1097F14.1, EVX2, EBF3, RP11-293B20.2, MAB21L1, ATOH1, NKX1-1, CRABP1, SCRT2, MAB21L2, TUBB3, GPC2, TUBB2B, DISP3, RP11-429P3.2, RP11-69L16.3, RPL26P34, ARHGAP33, DPYSL3,
LPAR4, MAP6, SEMA6C, IGLON5, RGMB, LHX1, CELSR3, VANGL2, IGFBPL1, GMIP, PLPPR3, CELF3, DBN1, CACNA1H, NNAT, PCBP4, DCC, KIF21B, CRMP1, GOLGA2P7, APC2, SKOR2, EIF4G2, EFNA2, SBK1,
CXCR4, AFAP1, ADAMTS7, MATCAP1, EFNB3, RPS11, INA, MICAL1, DPYSL5, H1-0, INSM1, DCHS1, CDH24, CRYGC, GDF7, TUBB, KDM6B, IGSF3, ZMIZ1, NREP, PLXNA3, DOT1L, RP11-23J18.1, MAGED4B, EEF2,
CITED2, PTPRS, B4GALNT4, MAGED4, BAG6, WNT2B, KRT18P64, RAI1, PLXNA1, CNTN2, ADAMTS10, AFDN, GRIN2D, WASH5P, FNBP1L, PRRC2B, FBN3, ILF3, ST3GAL1, KIRREL2, TTYH3, DDX17, MAPK8, RP1-6P5.2, NHLH1,
PRRC2A, AGRN, UBA1, POU4F2, SLC25A29, TRIM28, MYT1, PAX2, CNTFR, FSCN1, CYP26B1, ZFTA, SLC35E2B, LLGL1, ACTG1, CACNG4, STRN4, MAZ, DPYSL4, XKR7, NKAIN1, CHD3, EBF1, SMPD3, PLCG1,
ABCC6P1, RP11-221H10.2, MARCKSL1, CCDC78, CYTH2, NCAM1, GNG2, LDB1, DMPK, ZBTB12, CARMIL3, SHOX2, SLC6A5, MAST2, NOVA2, KLF2P4, MEGF6, VAT1, KDM5C, NHLH2, ANO8, CHD4, LENG8, CAMSAP3, SRRM2,
OCA2, L1CAM, DDX39B, PBX3, CCNL2, GPRIN3, TMEM132A, MEIS2, SLC44A2, TNPO1, CPXM1, PRR7, SMARCA4, TNRC18, CTD-2575K13.6, BASP1, SF3A2, HNRNPK, CTB-96E2.2, PPP1R18, ZIC1, SEMA3F, SREBF2, TRIM67, GPSM1,
H1-10, AKT1, RBFOX2, NLGN2, P2RX3, ST8SIA2, BAHCC1, WDR6, AC109829.1, SSBP3, ACLY, EVL, PHF21B, EPB41, ANKRD55, CELSR2, ATXN2L, FASN, POLR2A, SHD, RP3-450M14.1, WSB1, YWHAQ, SKOR1, LRCH4,
CD24, EEF1G, TRBV5-8, GPR173, GTF2I, FOXB2, NYNRIN, MSI2, RPL7P58, CROCC, HNRNPL, NES, GIGYF1, THSD7A, ACAP3, GRAMD1A, FBXL19, GALNTL6, NSG1, NOTCH1, HOXB3, PLXNB2, EGFL6, PRR36, TENM3,
PTOV1, TMEM86A, MTCO2P16, PLXNB1, ASIC1, CMIP, ZNF319, MAPK15, CUL7, SHC2, RNF44, FADS2, TLCD3B, CNOT12, DNAI2, WDR82, ZNF664, GSE1, NUMA1, FOXJ1, KB-1269D1.8, WNK2, CPSF1, SLC9A3, TUSC3,
CBFA2T3, PBX2, MN1, ZMIZ2, OR5AH1P, CARM1, CIRBP, RND2, SRSF1, LRRC55, ANKRD13B, CSNK1E, ATAT1, DVL3, AUTS2, LRRN1, RPS15AP38, DACH1, GSTO3P, SLC34A3, TMEFF1, POU4F3, AKAP8L, GPRIN1, ZSWIM4,
CFAP47, FRAS1, C11orf52, SRCAP, PLEKHG2, UPP2, DDR1, ZNF618, ZNF117, SPPL2B, KLHL17, ABCA7, SNRPCP14, IFT140, GPR142, MEX3B, TRAF4, HDAC6, PRR12, NONO, LTBP4, TBC1D16, SMARCB1, GAA, CHRNA1
